LINC02315
Homo sapiens, Enrichr library lncHUB lncRNA Co-Expression

Set type: genes whose expression correlates most with the named gene across public RNA-seq samples
Resource: https://amp.pharm.mssm.edu/lnchub/

Genes (100):
ABT1, ADAMTS20, ALG1L1P, ALG3, BIRC5, BRIX1, C12orf56, C14orf39, C2orf68, CBY2, CCDC137, CDC45, CDCA3, CDCA4, CHEK2, CKS1B, CNGB3, COX7B2, CPSF3, CSAG1, CSAG2, CSAG3, CTAG2, DDIAS, DDX47,
DIPK2A, DLGAP5, FANCE, FXR1, GEMIN2, GJB7, GTF2H4, GTSF1, H2BW1, H2BW2, HJURP, HROB, IGF2BP3, KNSTRN, LRRC69, LSG1, MAGEA1, MAGEA10, MAGEA11, MAGEA12, MAGEA2, MAGEA2B, MAGEA3, MAGEA4, MAGEA6,
MAGEA9, MAGEA9B, MED6, MIX23, NAA11, NCAPH, NCBP2AS2, NECTIN1, NOL10, NTF4, NUP37, OR52L1, OR56A5, OR56B4, OR8A1, OR8G5, ORC6, PARL, PEDS1, PHF5A, POU6F2, PSMB5, PSMD11, RANBP1, RFC4,
RIOK1, RNASEH1, RNF7, RUMY3, SEM1, SKP2, SLCO6A1, SNAPC1, SNRPB, SNRPC, SNRPD3, TARBP2, TDG, THOC5, TIMM8A, TMEM69, TOMM22, TP63, TPTE, TROAP, UMPS, WDR53, XCL1, XXYLT1, YARS2
